Compound: MOTESANIB
Species: Homo sapiens
Database: Probes & Drugs

Targets (45):
- ABL1 (ABL proto-oncogene 1, non-receptor tyrosine kinase): biochemical pActivity 5.4
- ABL2 (ABL proto-oncogene 2, non-receptor tyrosine kinase): biochemical pActivity 5.35
- AURKC (aurora kinase C): biochemical pActivity 5.72
- BLK (BLK proto-oncogene, Src family tyrosine kinase): biochemical pActivity 5.66
- BRAF (B-Raf proto-oncogene, serine/threonine kinase): biochemical pActivity 6.38
- CIT (citron rho-interacting serine/threonine kinase): biochemical pActivity 6.52
- CSF1R (colony stimulating factor 1 receptor): biochemical pActivity 8.25
- DDR1 (discoidin domain receptor tyrosine kinase 1): biochemical pActivity 6.58
- EGFR (epidermal growth factor receptor): biochemical pActivity 5.58
- EIF2AK4 (eukaryotic translation initiation factor 2 alpha kinase 4): biochemical pActivity 5.36
- EPHA6 (EPH receptor A6): biochemical pActivity 6.31
- FGFR1 (fibroblast growth factor receptor 1): biochemical pActivity 5.21
- FGFR4 (fibroblast growth factor receptor 4): biochemical pActivity 5.17
- FGR (FGR proto-oncogene, Src family tyrosine kinase): biochemical pActivity 5.16
- FLT1 (fms related receptor tyrosine kinase 1): inhibitor; biochemical pActivity 8.7
- FLT3 (fms related receptor tyrosine kinase 3): biochemical pActivity 5.96
- FLT4 (fms related receptor tyrosine kinase 4): inhibitor; biochemical pActivity 8.22
- FRK (fyn related Src family tyrosine kinase): biochemical pActivity 7.0
- FYN (FYN proto-oncogene, Src family tyrosine kinase): biochemical pActivity 5.55
- GSPT2 (G1 to S phase transition 2): biochemical pActivity 8.52
- HCK (HCK proto-oncogene, Src family tyrosine kinase): biochemical pActivity 5.07
- JAK1 (Janus kinase 1): biochemical pActivity 5.28
- KDR (kinase insert domain receptor): inhibitor; biochemical pActivity 8.56
- KIT (KIT proto-oncogene, receptor tyrosine kinase): inhibitor; biochemical pActivity 7.89; drug target
- LCK (LCK proto-oncogene, Src family tyrosine kinase): biochemical pActivity 6.44
- LYN (LYN proto-oncogene, Src family tyrosine kinase): biochemical pActivity 6.8
- MAP3K19 (mitogen-activated protein kinase kinase kinase 19): biochemical pActivity 6.7
- MAP3K2 (mitogen-activated protein kinase kinase kinase 2): biochemical pActivity 5.16
- MAP3K20 (mitogen-activated protein kinase kinase kinase 20): biochemical pActivity 8.1
- MAP3K3 (mitogen-activated protein kinase kinase kinase 3): biochemical pActivity 5.68
- MAP3K7 (mitogen-activated protein kinase kinase kinase 7): biochemical pActivity 5.89
- MAP4K1 (mitogen-activated protein kinase kinase kinase kinase 1): biochemical pActivity 9.0
- MAP4K4 (mitogen-activated protein kinase kinase kinase kinase 4): biochemical pActivity 5.24
- PDGFRA (platelet derived growth factor receptor alpha): inhibitor; biochemical pActivity 8.0
- PDGFRB (platelet derived growth factor receptor beta): inhibitor; biochemical pActivity 8.04
- PTK6 (protein tyrosine kinase 6): biochemical pActivity 6.0
- RAF1 (Raf-1 proto-oncogene, serine/threonine kinase): biochemical pActivity 6.06
- RET (ret proto-oncogene): inhibitor; biochemical pActivity 7.46
- RIPK2 (receptor interacting serine/threonine kinase 2): biochemical pActivity 5.03
- RIPK3 (receptor interacting serine/threonine kinase 3): biochemical pActivity 5.98
- SLK (STE20 like kinase): biochemical pActivity 5.89
- STK10 (serine/threonine kinase 10): biochemical pActivity 5.96
- STK35 (serine/threonine kinase 35): biochemical pActivity 5.27
- TNNI3K (TNNI3 interacting kinase): biochemical pActivity 6.66
- YES1 (YES proto-oncogene 1, Src family tyrosine kinase): biochemical pActivity 5.3
